# Hepcidins

Organism: Homo sapiens
Source: Enrichr library PhenGenI Association 2021
Set type: genes mapped to variants associated with a trait
Resource: https://www.ncbi.nlm.nih.gov/gap/phegeni

Genes (24):
- AKAP11 (A-kinase anchoring protein 11)
- ASS1P10 (argininosuccinate synthetase 1 pseudogene 10)
- BUB1P1 (BUB1 mitotic checkpoint serine/threonine kinase pseudogene 1)
- CCNQP1 (CCNQ pseudogene 1)
- EML6 (EMAP like 6)
- FOXI2 (forkhead box I2)
- HFE (homeostatic iron regulator)
- KCTD17 (potassium channel tetramerization domain containing 17)
- KCTD6 (potassium channel tetramerization domain containing 6)
- LINC00862 (long independently transcribed non-coding RNA 862)
- LOC149684 (uncharacterized LOC149684)
- MUC16 (mucin 16, cell surface associated)
- NELL1 (neural EGFL like 1)
- PAN3 (poly(A) specific ribonuclease subunit PAN3)
- PDHB (pyruvate dehydrogenase E1 subunit beta)
- PRELID2 (PRELI domain containing 2)
- RNA5SP362 (RNA, 5S ribosomal pseudogene 362)
- RNU6-67P (RNA, U6 small nuclear 67, pseudogene)
- RPL21P18 (ribosomal protein L21 pseudogene 18)
- SLITRK1 (SLIT and NTRK like family member 1)
- TF (transferrin)
- TMPRSS6 (transmembrane serine protease 6)
- ZNF154 (zinc finger protein 154)
- ZNF551 (zinc finger protein 551)
